Organism: Mus musculus
Source: miEAA, miRPathDB GO Biological process mature

microRNAs (6):
mmu-miR-148a-3p, mmu-miR-148b-3p, mmu-miR-152-3p, mmu-miR-1960, mmu-miR-378a-3p, mmu-miR-509-5p

microRNA set: regulation of tumor necrosis factor production
